Curated Gene Ontology annotations of one organism
Evidence codes: EXP inferred from experiment; IDA direct assay; IEP expression pattern; IMP mutant phenotype; IPI physical interaction; ISS sequence or structural similarity

host cell cytoplasm (cellular component, GO:0030430)
- Q9WMX2 (Genome polyprotein): located in, ISS; located in, IDA PMID:18562541; located in, IDA PMID:21914078

host cell endoplasmic reticulum (cellular component, GO:0044165)
- Q9WMX2: located in, IDA PMID:25262680

host cell endoplasmic reticulum membrane (cellular component, GO:0044167)
- Q9WMX2: located in, ISS; located in, IDA PMID:15989969

host cell lipid droplet (cellular component, GO:0044186)
- Q9WMX2: located in, EXP PMID:21187906; located in, ISS

host cell mitochondrial membrane (cellular component, GO:0044191)
- Q9WMX2: located in, ISS

host cell mitochondrion (cellular component, GO:0033650)
- Q9WMX2: located in, ISS; located in, IDA PMID:25262680

host cell nucleus (cellular component, GO:0042025)
- Q9WMX2: located in, ISS

host cell perinuclear region of cytoplasm (cellular component, GO:0044220)
- Q9WMX2: located in, IDA PMID:18562541; located in, IDA PMID:21914078; located in, IDA PMID:25262680

host cell plasma membrane (cellular component, GO:0020002)
- Q9WMX2: located in, ISS

protein-containing complex (cellular component, GO:0032991)
- Q9WMX2: part of, IDA PMID:19244328; part of, IDA PMID:15902263

actin-dependent intracellular transport of virus (biological process, GO:0075520)
- Q9WMX2: involved in, IDA PMID:18562541

microtubule-dependent intracellular transport of viral material (biological process, GO:0075519)
- Q9WMX2: involved in, IDA PMID:18562541

positive stranded viral RNA replication (biological process, GO:0039690)
- Q9WMX2: involved in, IMP PMID:18032500

viral RNA genome replication (biological process, GO:0039694)
- Q9WMX2: involved in, IMP PMID:15339921

viral genome replication (biological process, GO:0019079)
- Q9WMX2: involved in, IEP PMID:26085105; involved in, EXP PMID:26085105

ATP hydrolysis activity (molecular function, GO:0016887)
- Q9WMX2: enables, EXP PMID:27226535

RNA binding (molecular function, GO:0003723)
- Q9WMX2: enables, IDA PMID:15989969

RNA-directed RNA polymerase activity (molecular function, GO:0003968)
- Q9WMX2: enables, IDA PMID:25262680

actin binding (molecular function, GO:0003779)
- Q9WMX2: enables, IPI with UniProtKB:P60709 PMID:18562541

identical protein binding (molecular function, GO:0042802)
- Q9WMX2: enables, IDA PMID:15902263; enables, IDA PMID:19244328

protein binding (molecular function, GO:0005515)
- Q9WMX2: enables, IPI with UniProtKB:O43504 PMID:24169621; enables, IPI with UniProtKB:P06241 PMID:14993658; enables, IPI with UniProtKB:P07948 PMID:14993658

ribonucleoside triphosphate phosphatase activity (molecular function, GO:0017111)
- Q9WMX2: enables, EXP PMID:27226535

zinc ion binding (molecular function, GO:0008270)
- Q9WMX2: enables, IDA PMID:15902263; enables, IDA PMID:19244328; enables, IMP PMID:15339921

Organism: Hepatitis C virus (isolate Con1)
